Organism: Homo sapiens
Source: Gene Ontology annotations
Aspect: biological process
Evidence codes: IBA biological aspect of ancestor; IDA direct assay; IEA electronic annotation; IGI genetic interaction; IMP mutant phenotype; ISS sequence or structural similarity; NAS non-traceable author statement; TAS traceable author statement

Genes annotated directly (32):
- MIR99B (microRNA 99b): acts upstream of, IGI with RNAcentral:URS00002C10B3_9606 (happens during endothelial cell differentiation) PMID:22232059 | involved in, IGI with RNAcentral:URS00001C308D_9606 (happens during endothelial cell differentiation) PMID:22232059
- AGXT2 (alanine--glyoxylate aminotransferase 2): involved in, IDA PMID:20018850
- INSR (insulin receptor): involved in, IMP PMID:10747347
- MIR181B1 (microRNA 181b-1): involved in, IGI with RNAcentral:URS0000605E00_9606 (happens during endothelial cell differentiation) PMID:22232059; IGI with RNAcentral:URS0000229622_9606 (happens during endothelial cell differentiation) PMID:22232059
- APOE (apolipoprotein E): involved in, IDA PMID:8995232
- MIR181A2 (microRNA 181a-2): involved in, IGI with RNAcentral:URS00003DA300_9606 (happens during endothelial cell differentiation) PMID:22232059; IGI with RNAcentral:URS0000241987_9606 (happens during endothelial cell differentiation) PMID:22232059
- DDAH1 (dimethylarginine dimethylaminohydrolase 1): involved in, ISS; IBA; IEA
- SMAD3 (SMAD family member 3): involved in, IDA (occurs in smooth muscle cell; occurs in pulmonary artery; occurs in endothelial cell; occurs in pulmonary artery) PMID:27038547; IEA
- EDN1 (endothelin 1): involved in, TAS PMID:8999856
- ASL (argininosuccinate lyase): involved in, IMP PMID:22081021; IEA
- CLEC7A (C-type lectin domain containing 7A): involved in, IDA (occurs in dendritic cell) PMID:19358895
- PKD2 (polycystin 2, transient receptor potential cation channel): involved in, IMP PMID:19265036; IEA
- ITGB2 (integrin subunit beta 2): involved in, IEA
- JAK2 (Janus kinase 2): involved in, IEA
- CLU (clusterin): involved in, IDA (part of microglial cell activation) PMID:15857407
- IL1B (interleukin 1 beta): involved in, IDA PMID:8383325
- PTGS2 (prostaglandin-endoperoxide synthase 2): involved in, ISS PMID:9630216
- CD36 (CD36 molecule (CD36 blood group)): involved in, ISS (part of cellular response to amyloid-beta; occurs in microglial cell); IEA
- KLF4 (KLF transcription factor 4): involved in, IMP (occurs in endothelial cell of umbilical vein; part of cellular response to laminar fluid shear stress) PMID:22430140
- ASS1 (argininosuccinate synthase 1): involved in, IMP (occurs in aortic endothelial cell; part of cellular response to laminar fluid shear stress) PMID:21106532
- HSP90AA1 (heat shock protein 90 alpha family class A member 1): involved in, ISS; IEA
- TNF (tumor necrosis factor): involved in, IDA PMID:8383325
- IFNG (interferon gamma): involved in, IDA PMID:8383325
- ESR1 (estrogen receptor 1): involved in, IDA PMID:21937726
- AKT1 (AKT serine/threonine kinase 1): involved in, IMP PMID:10376603
- KLF2 (KLF transcription factor 2): acts upstream of, IDA PMID:21768538
- HBB (hemoglobin subunit beta): involved in, NAS PMID:7965120
- PIK3CB (phosphatidylinositol-4,5-bisphosphate 3-kinase catalytic subunit beta): acts upstream of or within, IMP (occurs in endothelial cell of umbilical vein) PMID:18558630
- TLR6 (toll like receptor 6): involved in, ISS (part of cellular response to amyloid-beta; occurs in microglial cell); IEA
- TLR4 (toll like receptor 4): involved in, ISS (part of cellular response to amyloid-beta; occurs in microglial cell)
- P2RX4 (purinergic receptor P2X 4): involved in, NAS PMID:10899068
- APP (amyloid beta precursor protein): involved in, IGI with TLR4, CD36, TLR6 (occurs in microglial cell) PMID:20037584

Genes annotated directly: involved in, ISS (4):
- AOX1 (aldehyde oxidase 1)
- DDAH2 (DDAH family member 2, ADMA-independent)
- HSP90AB1 (heat shock protein 90 alpha family class B member 1)
- NFATC3 (nuclear factor of activated T cells 3)

Complexes and other annotated entities (1):
- Amyloid-beta protein 42 oligomeric complex: involved in, IDA (occurs in microglial cell; has input NOS2) PMID:28912710

GO term: positive regulation of nitric oxide biosynthetic process
Any process that activates or increases the frequency, rate or extent of the chemical reactions and pathways resulting in the formation of nitric oxide.
Identifier: GO:0045429
Synonyms: positive regulation of nitric oxide anabolism; positive regulation of nitric oxide biosynthesis; positive regulation of nitric oxide formation; positive regulation of nitric oxide synthesis; up regulation of nitric oxide biosynthetic process; up-regulation of nitric oxide biosynthetic process
Parent terms: is a positive regulation of biosynthetic process; is a regulation of nitric oxide biosynthetic process
Regulates: positively regulates nitric oxide biosynthetic process
